diabetes mellitus
Rattus norvegicus, Rat Genome Database disease ontology annotations

A glucose metabolism disease that is characterized by chronic hyperglycaemia with disturbances of carbohydrate, fat and protein metabolism resulting from defects in insulin secretion, insulin action, or both.

Identifier: DOID:9351
Synonyms: diabetes
Parent terms: is a endocrine system disease; is a glucose metabolism disease
Child terms with annotated genes: Donohue syndrome (1); maturity-onset diabetes of the young (118); microcephaly, epilepsy, and diabetes syndrome (3); thiamine-responsive megaloblastic anemia syndrome (1); pancreatic hypoplasia-diabetes-congenital heart disease syndrome (1); Woodhouse-Sakati syndrome (1); gestational diabetes (109); prediabetes syndrome (18); neonatal diabetes mellitus (17); Combined Cerebellar and Peripheral Ataxia with Hearing Loss and Diabetes Mellitus (1); Diabetes Mellitus, Congenital Autoimmune (1); Insulin-Resistant Diabetes Mellitus, with Acanthosis Nigricans (2); PINEAL HYPERPLASIA, INSULIN-RESISTANT DIABETES MELLITUS, AND SOMATIC ABNORMALITIES (1); Odontochondrodysplasia 2 with Hearing Loss and Diabetes (1); Diabetes Complications (491); Hyperproinsulinemia (1); Diabetes Mellitus, New-Onset after Transplantation (1); Experimental Diabetes Mellitus (605); Martinez-Frias Syndrome (1); Lymphedema-Distichiasis Syndrome with Renal Disease and Diabetes Mellitus (1); Mitchell-Riley Syndrome (1); Diabetes, Deafness, Developmental Delay, and Short Stature Syndrome (1); Bone Marrow Failure and Diabetes Mellitus Syndrome (1); cystic fibrosis-related diabetes (4); type 2 diabetes mellitus (731); type 1 diabetes mellitus (268)
Further genes annotated only to more specific terms: 1183
Evidence codes: IDA direct assay; IEP expression pattern; IMP mutant phenotype; ISO sequence orthology; ISS sequence or structural similarity; TAS traceable author statement

Genes annotated directly (222):
- Ager: susceptibility, ISO PMID:23396398
- Ano5: ISO from ClinVar PMID:22336395
- Aqp4: IEP PMID:19748503
- Casp3: IEP PMID:28412870
- Dcaf17 (DDB1 and CUL4 associated factor 17): ISO from ClinVar PMID:25741868
- Tars2: ISO from ClinVar PMID:25741868
- Nr1i3: ISO from CTD PMID:20869355
- Abcg2: IEP PMID:28679589
- Ptpn1: ISO PMID:22688339
- Hnf1a: ISO from ClinVar PMID:10027594
- Bmal1: ISS from MouseDO
- Gad1: IDA PMID:1924335
- Syne1: ISO from ClinVar PMID:25741868
- Gnas: ISO from ClinVar PMID:25741868
- Appl1: ISO from ClinVar PMID:25741868
- Thbs2: ISO from CTD PMID:23723366
- Eif2ak3: ISO from ClinVar PMID:25741868
- Hadh: ISO from ClinVar PMID:22662265
- Cyb5r4: ISO PMID:15247412
- Mir145: IEP PMID:28051023
- Lcat: ISO from ClinVar PMID:25741868
- Dll4: IEP PMID:30886104; ISO PMID:30886104 | ameliorates, ISO PMID:29386132
- Clock: ISS from MouseDO
- Bbs4 (Bardet-Biedl syndrome 4): ISO from ClinVar PMID:28492532
- Alms1: ISO from ClinVar PMID:18154657
- Lrba: ISO from ClinVar PMID:25741868
- Serpina7 (serpin family A member 7): ISO PMID:8742570
- Ksr2: ISO from ClinVar PMID:24209692
- Pmm2: ISO from ClinVar PMID:10386614
- Nr0b2: IEP PMID:17259388
- Hgf: ISO PMID:16186340
- Foxp3: ISO from ClinVar PMID:11137993
- Tnfrsf8: ISO PMID:10192335
- Ogt: ISO from ClinVar PMID:25741868
- Mmp3: ISO PMID:11159210
- mt-Nd4l: ISO PMID:7603516
- Timp1: ISO PMID:19506087
- Wfs1: ISO from ClinVar PMID:10521293; ISO PMID:23595122 | onset, IMP PMID:28860598
- Mir29a: ISO PMID:32544883 | exacerbates, IDA PMID:32544883
- Wfs1<em1Ptsn>: onset, IMP PMID:28860598
- Slc2a3: ISO PMID:10086067
- Alpk1: ISO from CTD PMID:27542954
- Hp (haptoglobin): ISO PMID:12540619
- Prmt7: ISO from ClinVar PMID:28492532
- Glis3: ISO from ClinVar PMID:18414213
- Zfp57: ISO from ClinVar PMID:18414213; ISO from CTD PMID:18622393
- Pik3r1: ISO from ClinVar PMID:23810378
- Gata6: ISO from ClinVar PMID:22158542
- Hmgcr: ISO PMID:15476492
- Glud1: ISO from ClinVar PMID:25741868
- Mc4r: ISO from ClinVar PMID:10199800
- Blk: ISO from ClinVar PMID:18414213
- Bbs5: ISO from ClinVar PMID:25741868
- Srd5a2: IEP PMID:12749121
- Itga2: ISO PMID:17466965
- Vps13b: ISO from ClinVar PMID:25741868
- Sirt1: ISO from CTD PMID:24894401
- Mir7b: exacerbates, IDA PMID:32544883
- Glcci1: treatment, IEP PMID:27174202
- Cpb2: ISO PMID:14983223
- Shbg: ISO PMID:18346991
- Slc22a12: IEP PMID:28679589
- Rac1 (Rac family small GTPase 1): ISO from CTD PMID:23723366
- Gc (vitamin D binding protein): ISO PMID:20054029; ISO PMID:26642710
- Cel: ISO from ClinVar PMID:25741868
- Tcf7l2: ISO PMID:19585101
- Gstt1: susceptibility, ISO PMID:16002077
- F3: ISO PMID:8914465; ISO PMID:9212353
- Adipoq: ISO from CTD PMID:12860835
- Cav1: ISO from ClinVar PMID:25741868
- Nat2: ISO PMID:16397907
- Gnb1: ISO from ClinVar PMID:25741868
- Phip: ISO from ClinVar PMID:28492532
- Lep: ISO from ClinVar PMID:25741868
- Ppp1r3a: ISO from ClinVar PMID:25741868
- Agpat2 (1-acylglycerol-3-phosphate O-acyltransferase 2): ISO from ClinVar PMID:11967537
- Itpr1: susceptibility, ISO PMID:21565852
- Ctsb: onset, ISO PMID:18706099
- Cyp11b3: ISO PMID:11687612
- Igf1r: ISO PMID:16642022; ISO PMID:27411924
- Pogz (pogo transposable element derived with ZNF domain): ISO from ClinVar PMID:25741868
- Lmf1: ISO from ClinVar PMID:25741868
- Cyp51: IEP PMID:10876162
- Cx3cr1: ISO PMID:23307960
- Glp1r: TAS PMID:12093887
- Aqp1: IEP PMID:19748503
- Ntrk2: ISO from ClinVar PMID:28492532
- Ganab: ISO from ClinVar PMID:25741868
- Lrp1: treatment, IDA PMID:22889684
- Kif1a: ISO from CTD PMID:23776493; ISO from ClinVar PMID:25741868
- Ggt1: ISO PMID:17888134
- Ep300: ISO from ClinVar PMID:25741868
- mt-Atp6: ISO from CTD PMID:18273840
- Tmem67: ISO from ClinVar PMID:19466712
- Gpr22: IEP PMID:24937127
- Sim1: ISO from ClinVar PMID:21512513
- Pon1: ISO from CTD PMID:16229851
- Serpine1: treatment, IDA PMID:10910004
- Pomc: ISO from CTD PMID:19153526; ISO from ClinVar PMID:25741868
- Hes5: IEP PMID:30886104
- Apoh: ISO PMID:18695102; ISO PMID:9377806
- Ica1: IDA PMID:7918678
- Cat: ISO from CTD PMID:11117918
- Fn1: ISO PMID:11213886; ISO from CTD PMID:20551625
- Grin2b: ISO from ClinVar PMID:25741868
- Fxn: ISO PMID:12925693; ISO PMID:8815938
- Il2ra: IMP PMID:18503494
- Insig2: treatment, IEP PMID:12624180
- Kif5b: ISO from CTD PMID:23776493
- Apob: ISO from ClinVar PMID:10388479; ISO PMID:2352345
- Myo1e: ISO from ClinVar PMID:28492532
- Ptpn22: ISO PMID:18764813
- Mir223: ISO PMID:26717922
- Poc1a: ISO from ClinVar PMID:25741868
- Cybb: ISO from CTD PMID:23723366
- Tdo2 (tryptophan 2,3-dioxygenase): IEP PMID:3899109
- Crebbp: ISO from ClinVar PMID:25741868
- Mt2 (metallothionein 2): ISO from CTD PMID:27122239
- Bscl2: ISO from ClinVar PMID:23430896
- Cyp1a1: ISO PMID:11996959
- Lipc (lipase C, hepatic type): ISO from ClinVar PMID:12777476
- Gsr: ISO PMID:22540111
- Duox2: ISO from ClinVar PMID:12110737
- Slc25a19: ISO from ClinVar PMID:25741868
- Ptprd: disease progression, ISO PMID:21767287
- Slc2a2: ISO from ClinVar PMID:25741868
- Apoc2: ISO PMID:2352345
- Dicer1: ISO PMID:22216196
- F7: IDA PMID:10910004; IEP PMID:10899350
- Tlr4: ISO PMID:15632890; ISO PMID:19210958
- Slc19a2: ISO PMID:10391221; ISO from ClinVar PMID:19643445
- Gpihbp1: ISO from ClinVar PMID:21816778
- Tfpi: ISO PMID:8914465
- Vwf: treatment, ISO PMID:19722571
- Mir222: IEP PMID:32194220
- Fuca1: ISO PMID:3609421
- Igf1: ISO PMID:22133301
- Adcy3: treatment, IEP PMID:23018249
- Ift74: ISO from ClinVar PMID:28492532
- Cdh1: ISO PMID:27411924
- Plin1: ISO from ClinVar PMID:18414213
- Klf11: ISO from ClinVar PMID:15774581
- Tgfb1: ISO PMID:27411924
- Kcnj11: ISO from ClinVar PMID:10049691; ISO PMID:15292329; ISO PMID:16416420; 1 more
- Il6: ISO PMID:19120268; ISO PMID:19139294; ISO PMID:19442860 | susceptibility, ISO PMID:18689695
- Egfr: ISO PMID:27411924
- Apoe: treatment, ISO PMID:17192461
- Cavin1 (caveolae associated protein 1): ISO from ClinVar PMID:25741868
- Lepr: ISO from CTD PMID:15028607; ISO from ClinVar PMID:25741868
- Ptgs2: ISO from CTD PMID:15885672; ISO PMID:15885672
- Insr: ISO from ClinVar PMID:10084586; ISO PMID:18925540; ISO from ClinVar PMID:2211730
- Rfx6: ISO from ClinVar PMID:18414213
- Adrb1: ISO from CTD PMID:18378355
- Mmp10: ISO PMID:11159210
- Il33: IEP PMID:28412870
- Ada: treatment, IEP PMID:25955284
- Aldob: ISO PMID:11904435
- Slc2a1: ISO PMID:10022440
- Mafa (MAF bZIP transcription factor A): treatment, IEP PMID:23801580
- Csf1r: ISO PMID:32724427
- Map3k5: ISO from CTD PMID:16731828
- Ins2: ISO from CTD PMID:11446671; ISO PMID:16799061; ISO PMID:17855560; 4 more
- Hbb-b1: disease progression, ISO PMID:34868942
- Cdkal1 (CDKAL1 threonylcarbamoyladenosine tRNA methylthiotransferase): ISO PMID:19741467
- Ucp3: ISO PMID:17587402
- Hnf1b: ISO from ClinVar PMID:19639018
- Sod1: ISO from CTD PMID:23786522
- Neurod1: ISO from ClinVar PMID:12639765
- Pax4: ISO from ClinVar PMID:15509590; ISO from ClinVar PMID:25741868
- Bbs2: ISO from ClinVar PMID:11567139
- Nr1i2: ISO from CTD PMID:20869355
- Hey1: IEP PMID:30886104; ISO PMID:30886104
- Cp: ISO from CTD PMID:12572680; ISO from ClinVar PMID:16199547
- Cd36: ISO PMID:17551591
- Lmna: ISO from ClinVar PMID:10587585; ISO from ClinVar PMID:12057196
- Gh1: ISO PMID:1132599; ISO PMID:19463895
- Ahi1: ISO from ClinVar PMID:28492532
- Acp1: ISO PMID:8620937
- Mfn2: ISO from ClinVar PMID:25741868
- Hes1: ISO PMID:30886104
- Mir221: IEP PMID:32194220
- Socs1: ameliorates, ISO PMID:15100317
- Ppara: ISS from MouseDO
- Ptf1a: ISO from ClinVar PMID:25741868
- Prom1: IDA PMID:11237753
- Gstm1: susceptibility, ISO PMID:16927413
- Gpx3: ISO PMID:18562625; ISO PMID:18936159
- Mir142: ISO PMID:32544883
- Dyrk1b: ISO from ClinVar PMID:25741868
- Apoc3: ISO PMID:2352345
- Nppb: onset, ISO PMID:23733199
- Dnajc3: ISO from ClinVar PMID:25741868
- Ift172 (intraflagellar transport 172): ISO from ClinVar PMID:28492532
- Marco: ISO PMID:27630197
- Abca1: ISO from ClinVar PMID:28492532
- Irs1: ISO from CTD PMID:10591678
- Gipr: ISO PMID:15582721
- Gpr162: IEP PMID:24937127
- Gck: ISO from ClinVar PMID:10426385; ISO from ClinVar PMID:10447526; ISO PMID:11372010
- Ccl5: ISO PMID:18385799
- Hfe: ISO PMID:30651232
- Pdx1: ISO from ClinVar PMID:10545530; ISO PMID:18682608
- Pten: IEP PMID:16961925
- Abcc8 (ATP binding cassette subfamily C member 8): ISO from ClinVar PMID:10204114; ISO PMID:16416420
- Slc29a3: ISO from ClinVar PMID:25741868
- Il10: ISO PMID:22802947
- Ncf1 (neutrophil cytosolic factor 1): ISO from CTD PMID:23723366
- Icam1: ISO PMID:19394054
- Cpt1a: ISO from CTD PMID:19233164
- Hnf4a (hepatocyte nuclear factor 4, alpha): ISO from ClinVar PMID:10051618; ISO from ClinVar PMID:10227563; ISO from ClinVar PMID:10331424
- Rnu6atac: ISO from ClinVar PMID:38484052
- Sod3: ISO PMID:12830380
- G6pd: ISO PMID:24865682
- Kcnq1: ISO from ClinVar PMID:10090886
- Aoc3: ISO from CTD PMID:23154672
- Arpc3: ISO PMID:26504501
- Htra1: ISO PMID:27411924
- Cep290: ISO from ClinVar PMID:25741868
- Cd40lg (CD40 ligand): ISO PMID:17635572
- Pparg: ISO from CTD PMID:16168052; ISO from ClinVar PMID:19748282
- Vim: ISO PMID:27411924
- Asip: ISO PMID:10426381; ISO from CTD PMID:1473152

Genes annotated directly: ISO from ClinVar (6):
- Atad3a (ATPase family, AAA domain containing 3A)
- Cubn (cubilin)
- Letm1 (leucine zipper and EF-hand containing transmembrane protein 1)
- Mttp (microsomal triglyceride transfer protein)
- Prkar1a (protein kinase cAMP-dependent type I regulatory subunit alpha)
- Sin3a (SIN3 transcription regulator family member A)

Shown not to apply (4):
- F7 : no association, ISO PMID:15258325
- Mthfr (methylenetetrahydrofolate reductase)
- Vdr (vitamin D receptor)
- Gnb3 (G protein subunit beta 3)
